Gene set: astn2
Organism: Homo sapiens
Source: Harmonizome dataset GeneRIF Biological Term Annotations
Set type: biological term
Association: gene-biological term associations from literature-supported statements describing functions of genes
Measurement: association by literature curation
astrotactin 2. This gene encodes a protein that is expressed in the brain and may function in neuronal migration, based on functional studies of the related astrotactin 1 gene in human and mouse. A deletion at this locus has been associated with schizophrenia. Multiple transcript variants encoding different proteins have been found for this locus. [provided by RefSeq, May 2010] (NCBI Entrez Gene Database, 23245)

Genes (2):
- ASTN2 (astrotactin 2)
- TRIM32 (tripartite motif containing 32)
